# mammary Paget's disease

Organism: Homo sapiens
Source: Alliance of Genome Resources disease annotations
Evidence codes: IAGP association of genotype and phenotype

A breast adenocarcinoma that has material basis in epidermal Paget cells, which are malignant glandular epithelial cells with abundant and clear cytoplasm, usually containing mucin, and pleomorphic and hyperchromatic nucleus.

Associated genes (1):
- ERBB2 (erb-b2 receptor tyrosine kinase 2): implicated, IAGP PMID:16932067

Identifier: DOID:3443
Synonyms: mammary Paget disease; Paget's disease; Paget's Disease of Breast; Paget's Disease of the Breast; Paget's disease of the nipple; Paget's disease of the nipple and areola
Parent terms: is a ductal carcinoma in situ; is a breast adenocarcinoma; is a breast carcinoma in situ
